# negative regulation of centrosome duplication (GO:0010826)

Organism: Mus musculus
Source: miEAA, GO Annotations indirect mature

microRNAs (3):
mmu-miR-223-3p, mmu-miR-541-5p, mmu-miR-9-5p
